Organism: Homo sapiens
Source: Enrichr library Rummagene transcription factors
Set type: gene sets mined from supplementary tables of open-access papers
Resource: https://rummagene.com/

Genes (97):
ABHD14B ACVRL1 ADAM15 AOC1 ASGR1 BCAN BST2 CADM3 CD200 CD200R1 CD200R1L CD300LF CD302 CD33 CD38 CDH15 CDH17 CDH6 CEACAM1 CEACAM5 CEACAM6 CEACAM7 CLEC10A CLEC1B CNTN5
CRIP2 CRTAM CTSC CTSS DKK4 DPEP1 DPEP2 DRAXIN DSG3 FCRL2 FKBP5 FLRT2 FUT8 GDNF GGT5 GSTP1 IFI30 IFNL1 IFNL2 IFNL3 ISLR2 KIR2DL1 KIR2DL2 KIR2DL3 KIR2DL4
KIR2DL5A KIR2DL5B KIR2DP1 KIR2DS1 KIR2DS2 KIR2DS3 KIR2DS4 KIR2DS5 KIR3DL1 KIR3DL2 KIR3DL3 KIR3DP1 KIR3DS1 KLB LAYN LEPR LXN MAD1L1 NCAN PLA2G10 PSG1 PSG3 PSG4 PSG6 PSG7
PSG8 PSG9 PVR RBKS RSPO1 SCARA5 SCARF2 SCGB1A1 SFRP1 SIGLEC1 SIGLEC24P SIGLEC6 SIGLECL1 SMOC1 SMOC2 SNCG TMPRSS5 TNFRSF12A TNFRSF13C TPPP3 UNC5C WWP2

Set: PMC9949195-media-2.xlsx-6 MR Analysis FDR 5-Supplementary Table 6 IVW-based Mendelian Randomisation MR Causal Inference Results Between The Analysed Proteins And UK Biobank Phenotypes At FDR 0 05 NR3C2
Study: PMC9949195
